GO term: negative regulation of calcium-mediated signaling
Species: Canis lupus familiaris
Database: Gene Ontology annotations
Description: Any process that stops, prevents, or reduces the frequency, rate or extent of calcium-mediated signaling.
Identifier: GO:0050849
Synonyms: down regulation of calcium-mediated signaling; down-regulation of calcium-mediated signaling; downregulation of calcium-mediated signaling; negative regulation of calcium-mediated signalling
Parent terms: is a regulation of calcium-mediated signaling; is a negative regulation of intracellular signal transduction
Regulates: negatively regulates calcium-mediated signaling
Child terms with annotated genes: negative regulation of calcineurin-mediated signaling (8)
Aspect: biological process
Evidence codes: IEA electronic annotation

Genes annotated directly: involved in, IEA (5):
CD22, FKBP1B, INPP5A, SLA2, SLC24A4

Further genes annotated to more specific terms (8):
ACTN3, ATP2B4, DYRK2, FHL2, GSK3B, HOMER3, MYOZ2, PRNP
